# syndromic X-linked intellectual disability Raymond type

Organism: Caenorhabditis elegans
Source: Alliance of Genome Resources disease annotations
Evidence codes: IEA electronic annotation

A syndromic X-linked intellectual disability characterized by intellectual disability and marfanoid habitus that has material basis in mutation in the ZDHHC9 gene on chromosome Xq26.1.

Associated genes (1):
- dhhc-2 (Palmitoyltransferase): implicated via orthology, IEA based on ZDHHC9 (Hsa), Zdhhc9 (Mmu)

Identifier: DOID:0060824
Synonyms: MRXSR; syndromic X-linked mental retardation, Raymond type; syndromic X-linked mental retardation, Zdhhc9-related; X-linked syndromic intellectual developmental disorder Raymond type
Parent terms: is a syndromic X-linked intellectual disability
